Organism: Homo sapiens
Source: miEAA, GO Annotations indirect mature

microRNAs (10):
hsa-miR-548av-3p, hsa-miR-484, hsa-miR-4261, hsa-miR-548g-3p, hsa-miR-100-5p, hsa-miR-181a-5p, hsa-miR-875-3p, hsa-miR-615-3p, hsa-miR-148b-3p, hsa-miR-155-5p

microRNA set: sex chromatin (GO:0001739)
